Gene list: NCI-H650
Species: Homo sapiens
Database: Enrichr library DepMap CRISPR GeneDependency CellLines 2023
Set type: genes whose CRISPR knockout reduces the fitness of a cancer cell line
Resource: https://depmap.org/

Genes (426):
ABCB1, ADAMTS3, ADSS2, AIMP2, AK2, AKIRIN1, AKR1B15, ALOX5, AMY2A, AP1G1, APBA2, APC2, APH1A, APOH, AQP12B, ARHGEF5, ARID2, ARL10, ARL4D, ARMC10, ARMC5, ASIC1, ASPM, ATAD2, ATF7,
ATP1B3, ATP23, ATP5MC2, ATP5MG, ATP5PF, ATP6V0A1, AVPR1A, B3GNT9, BAZ1B, BCAR3, BCDIN3D, BEST4, BRAT1, BRCA1, BRCA2, BRI3, BRMS1, BZW1, C10orf95, C17orf58, C1orf122, C1QTNF4, CA5A, CACNB3, CAD,
CADM4, CCDC88B, CCS, CD276, CD44, CDC25A, CDC25B, CDC42SE1, CDK2AP1, CDK6, CEACAM6, CENPB, CEP55, CEPT1, CHRNG, CHST4, CHTF8, CIT, CITED4, CKAP2, CLDN19, CLK2, CMC1, CMIP, CNIH4,
CNN2, COG2, COG6, COMP, COX6C, CRYGD, CTDSP2, CWC25, CXADR, CYB5B, CYP4X1, DDA1, DDN, DERL1, DGKD, DHH, DIP2B, DLD, DLK1, DLST, DOLK, DRAP1, DUSP5, DUXA, E2F1,
EEF1A1, EEF1AKMT2, EEFSEC, EFCAB3, EFNA3, EHMT2, ELAPOR1, ELMO2, ENDOG, EP300, EPOP, FADD, FAM186A, FAM193B, FAM89B, FASN, FBLIM1, FBXO36, FCGR1A, FDX1, FERMT2, FIS1, FLII, FLRT1, FOSL1,
FOXO3B, FURIN, GGTLC1, GID8, GJB3, GLRX5, GNA13, GON4L, GSDMB, GSTM5, HAP1, HAPLN2, HCN2, HDGFL2, HECTD3, HEXIM1, HIC1, HLA-B, HNRNPA1, HNRNPA1L2, HOXD13, HPCAL1, HSD11B1L, HSD17B10, HSF5,
IBA57, IDH3A, IER3, IGF1R, IL17D, ILK, IMPDH2, INHBE, INTS4, IRS2, ISCA1, ITGAV, ITGB5, ITGB7, ITIH1, ITM2B, JUNB, KATNB1, KCNJ14, KCTD10, KDELR2, KIAA1143, KIAA2013, KIF14, KIF18B,
KLF16, KLHL27, KLHL38, KMT2D, KRAS, KRT8, KRTAP17-1, L3MBTL1, LACTB, LARP4, LCE1F, LCE2C, LCMT1, LCMT2, LIAS, LLGL1, LMNA, LRCH4, LRP4, LRRC8E, LUC7L2, MAEA, MAP1LC3A, MARK2, MATN1,
MCIDAS, METTL1, METTL15, MGAT1, MICOS10, MIEF1, MIX23, MLX, MPP3, MPV17L2, MRPL58, MRPS15, MRPS18B, MTA2, MTCL2, MTIF2, MTO1, MTRFR, MXRA7, MYBL2, MYG1, NCOA4, NDE1, NDUFA2, NDUFA6,
NDUFA8, NDUFAF4, NDUFB1, NDUFB8, NFATC2IP, NFKBIB, NFYA, NINL, NISCH, NPM1, NUDT16L1, NUDT17, NUP35, NXT1, OTUB1, OTUD5, PAN2, PBX2, PC, PCGF1, PDCD6, PDCD6IP, PDF, PDS5A, PEAR1,
PFKM, PGAP6, PIGH, PKIA, PKIG, PKLR, PKN2, PLA2R1, PLAGL2, PLEKHM1, POGZ, POLR3D, POM121, PPP1R16B, PPP2R2A, PPP6R3, PRDM10, PROB1, PRR7, PRRC2A, PRRC2C, PSPC1, PSTK, PTK2, PTMS,
PYM1, QRSL1, RAPGEF1, RARG, RASGRP2, RBM10, RBM4B, RCOR1, RCOR2, RDM1, RELA, REST, RHOA, RHOF, RHOG, RILP, RLIM, RND1, RNF123, RNF168, RNF212B, RPE65, RPL13A, RPL15, RPL21,
RPL23A, RPL35A, RPL36A, RPL6, RPL7L1, RPRD2, RPS10, RPS2, RPS6KA4, RPSA, RRAGA, RRN3, RSPH9, RUNX2, SACK1D, SAMD4B, SAP130, SCAF1, SCAF11, SCAND1, SCARF1, SCG5, SCNM1, SCYL1, SDHAF2,
SETD2, SFN, SFTA2, SINHCAF, SIX1, SLC20A1, SLC25A38, SLC25A41, SLC30A7, SLC38A2, SLC39A10, SLC3A2, SLC4A7, SLX4, SMARCA4, SMG1, SMIM29, SNRPD3, SORT1, SP1, SPAG4, SPEF1, SPRR1B, SREBF1, STAMBP,
STARD7, STK11, STRADB, STUB1, SULT6B1, SUMO2, SYNCRIP, TADA2A, TAF6L, TAMALIN, TBC1D10B, TCERG1, TEN1, TEX44, TFAP4, TGFBRAP1, TIE1, TIPARP, TM4SF4, TMEM41B, TMX2, TOR1AIP2, TRAF3, TRIM72, TRMT61B,
TSC22D2, TSGA10IP, TTC9C, TUBA1A, TUBG2, TWF1, TYRO3, UBA6, UBALD2, UBE2H, UBE2O, UBE2S, UBE2Z, UBE4B, UBR5, UMPS, UNC50, UQCC3, UQCRB, USP18, USP32, VPS16, VPS4A, VTI1B, WDR26,
WDR36, WDR70, WDTC1, WNK4, WWP2, WWTR1, XKR7, YWHAG, YWHAZ, ZBTB12, ZBTB39, ZC3H3, ZCCHC7, ZDHHC18, ZEB1, ZFC3H1, ZFP36L1, ZFP36L2, ZNF143, ZNF320, ZNF593, ZNF658, ZNF706, ZNF740, ZNRD2,
ZRANB2
